SPRED2 (Homo sapiens): relations recorded in curated interaction databases

SPRED2 interacts with ACTL6B (BioGRID) [PMID 33961781]; AP4M1 (BioGRID) [PMID 33961781]; APBB2 (IntAct) [PMID 32814053]; AQP1 (IntAct/BioGRID) [PMID 32296183]; ARFGAP1 (BioGRID) [PMID 33961781]; CALR (IntAct) [PMID 32814053]; CBL (IntAct) [PMID 17094949]; CHAT (IntAct) [PMID 32814053]; CLPP (BioGRID) [PMID 33961781]; CLU (IntAct) [PMID 31413325]; CPT2 (BioGRID) [PMID 33961781]; CTSD (BioGRID) [PMID 30771306]; DLST (IntAct) [PMID 32814053]; DMWD (IntAct) [PMID 32814053]; DNM2 (IntAct) [PMID 32814053]; DPP9 (IntAct/BioGRID) [PMID 28514442, 33961781]; DYRK1A (IntAct) [PMID 35914814]; ELAVL1 (BioGRID) [PMID 19322201]; FAM162A (BioGRID) [PMID 33961781]; FBXW8 (BioGRID) [PMID 31343991]; FGFR3 (IntAct) [PMID 32814053]; FTO (BioGRID) [PMID 33961781]; GFAP (IntAct) [PMID 32814053]; GLE1 (IntAct) [PMID 32814053]; GNAQ (IntAct/BioGRID) [PMID 28514442].
SPRED2 interacts with GNG5 (IntAct/BioGRID) [PMID 28514442, 33961781]; GRN (IntAct) [PMID 32814053]; HTT (IntAct) [PMID 32814053]; KCNIP1 (IntAct/BioGRID) [PMID 32296183]; KIF1B (IntAct) [PMID 32814053]; KIT (HPRD) [PMID 12646235, 14981116]; KPRP (IntAct/BioGRID) [PMID 32296183]; KRAS (BioGRID) [PMID 30639242, 34079125]; KRTAP12-2 (IntAct/BioGRID) [PMID 32296183]; KRTAP2-3 (BioGRID) [PMID 32296183]; KRTAP2-4 (IntAct/BioGRID) [PMID 32296183]; LCE1C (IntAct/BioGRID) [PMID 32296183]; LCE2B (IntAct/BioGRID) [PMID 32296183]; LCE5A (IntAct/BioGRID) [PMID 32296183]; LMNA (IntAct) [PMID 32814053]; MAP1LC3A (BioGRID) [PMID 27028858]; MDFI (IntAct/BioGRID) [PMID 32296183]; MTDH (BioGRID) [PMID 22199357]; MYO15B (BioGRID) [PMID 32296183]; NBR1 (BioGRID) [PMID 19822672, 30771306]; NCS1 (IntAct/BioGRID) [PMID 32296183]; NDUFB7 (IntAct/BioGRID) [PMID 32296183]; NDUFV2 (IntAct) [PMID 32814053]; NEK7 (IntAct) [PMID 32814053]; NOS3 (IntAct) [PMID 32814053].
SPRED2 interacts with PDP1 (IntAct/BioGRID) [PMID 28514442, 33961781]; PPCS (BioGRID) [PMID 33961781]; PRPS1 (IntAct) [PMID 32814053]; PRTFDC1 (IntAct/BioGRID) [PMID 28514442]; QARS1 (IntAct/BioGRID) [PMID 32296183]; RBM48 (IntAct/BioGRID) [PMID 32296183]; RHOA (HPRD) [PMID 15184877]; RHOB (BioGRID) [PMID 34079125]; RIGI (BioGRID) [PMID 32513696]; RNF11 (IntAct) [PMID 32814053]; RPS6KA2 (IntAct/BioGRID) [PMID 28514442]; RPS6KA3 (IntAct/BioGRID) [PMID 28514442, 32814053]; RPS6KA6 (IntAct/BioGRID) [PMID 32296183]; SMCHD1 (BioGRID) [PMID 33961781]; SPG21 (IntAct/BioGRID) [PMID 25416956, 31515488, 32296183]; SPRED1 (IntAct) [PMID 32814053]; SQSTM1 (BioGRID) [PMID 19822672, 27028858, 30771306]; STOM (IntAct/BioGRID) [PMID 28514442]; TESK1 (BioGRID) [PMID 17974561]; TOP3B (IntAct/BioGRID) [PMID 25416956, 29892012, 35748872]; TSNAX (IntAct/BioGRID) [PMID 32296183]; VSNL1 (IntAct/BioGRID) [PMID 32296183]; WFS1 (IntAct) [PMID 32814053]; ZDHHC13 (BioGRID) [PMID 33961781]; ZDHHC17 (IntAct/BioGRID) [PMID 24705354, 33961781].
SPRED2 interacts with ZNF250 (IntAct/BioGRID) [PMID 32296183]; ZNF414 (IntAct/BioGRID) [PMID 32296183]; ZNF417 (IntAct/BioGRID) [PMID 32296183]; ZNF575 (IntAct/BioGRID) [PMID 32296183]; ZNF837 (IntAct/BioGRID) [PMID 32296183].